# regulation of ubiquitin-protein transferase activity

Organism: Dictyostelium discoideum
Source: Gene Ontology annotations
Aspect: biological process
Evidence codes: ISS sequence or structural similarity

Any process that modulates the frequency, rate or extent of ubiquitin transferase activity.

Genes annotated directly (1):
- nedd8 (ubiquitin-like protein Nedd8): involved in, ISS

Identifier: GO:0051438
Synonyms: regulation of ubiquitin transferase activity
Parent terms: is a regulation of transferase activity
